# GO0001779 natural killer cell differentiation

Organism: Mus musculus
Source: miEAA, miRWalk GO mature

microRNAs (7):
mmu-miR-124-3p mmu-miR-181a-5p mmu-miR-206-3p mmu-miR-340-5p mmu-miR-34b-5p mmu-miR-362-5p mmu-miR-466h-5p
